GO term: regulation of actomyosin contractile ring contraction
Species: Saccharomyces cerevisiae S288C
Database: Gene Ontology annotations
Description: Any process that modulates the frequency, rate or extent of contraction of the actomyosin ring involved in cytokinesis that takes place as part of a cell cycle.
Identifier: GO:0031991
Synonyms: regulation of actomyosin contractile ring constriction; regulation of contractile ring contraction involved in cell cycle cytokinesis
Parent terms: is a cytokinetic process; is a regulation of cytokinetic process
Regulates: regulates actomyosin contractile ring contraction
Child terms with annotated genes: regulation of mitotic actomyosin contractile ring contraction (5)
Aspect: biological process
Evidence codes: IBA biological aspect of ancestor; NAS non-traceable author statement

Genes annotated directly (4):
- MLC1 (Mlc1p): involved in, NAS PMID:24895401
- HOF1 (formin-binding protein HOF1): involved in, NAS PMID:24895401
- IQG1 (Iqg1p): involved in, NAS PMID:24895401
- FUS2 (Fus2p): involved in, IBA

Complexes and other annotated entities (1):
- MIH complex: involved in, NAS PMID:24895401

Further genes annotated to more specific terms (3):
- AIM44 (Aim44p)
- APC2 (anaphase promoting complex subunit 2)
- CDH1 (Cdh1p)
